Organism: Rattus norvegicus
Source: Rat Genome Database, Mammalian Phenotype annotations

Genes whose perturbation gives this phenotype (1):
- Ednrb (endothelin receptor type B): PMID:22975636

Phenotype: decreased spleen red pulp amount
reduction in the quantity of the parenchymatous tissue network of the spleen that consists of loose plates or cords (sinuses) infiltrated with red blood cells where most of the blood filtration occurs and degenerate erythrocytes are removed from the circulation
Identifier: MP:0008477
Synonyms: decreased splenic red pulp; reduced spleen red pulp amount
Parent terms: is a abnormal spleen red pulp morphology
